Organism: Danio rerio
Source: Alliance of Genome Resources disease annotations
Evidence codes: IEA electronic annotation

Associated genes (1):
- copg2 (coat protein complex I subunit gamma 2): implicated via orthology, IEA based on COPG1 (Hsa)

Disease: immunodeficiency 128
A T cell, B cell, and NK cell deficiency that is characterized by the onset of recurrent bacterial and viral infections in the first year of life and that has material basis in homozygous mutation in the COPG1 gene on chromosome 3q21.
Identifier: DOID:0061093
Synonyms: IMD128
Parent terms: is a autosomal recessive disease; is a T cell, B cell, and NK cell deficiency
